Organism: Rattus norvegicus
Source: Reactome, Enrichment Map gene sets
Note: members projected from human orthologs

Genes (19):
- Ubc (ubiquitin C)
- Cetn1 (centrin 1)
- Cftr (CF transmembrane conductance regulator)
- Ube2v1l1 (ubiquitin conjugating enzyme E2 V1 like 1)
- Dync1li2 (dynein, cytoplasmic 1 light intermediate chain 2)
- Park7 (Parkinsonism associated deglycase)
- Rps27a (ribosomal protein S27a)
- Ift88 (intraflagellar transport 88)
- Dynll2 (dynein light chain LC8-type 2)
- Dync1li1 (dynein cytoplasmic 1 light intermediate chain 1)
- Dync1i1 (dynein cytoplasmic 1 intermediate chain 1)
- Dync1i2 (dynein cytoplasmic 1 intermediate chain 2)
- Dynll1 (dynein light chain LC8-type 1)
- Ubbl1 (ubiquitin B like 1)
- Arl13b (ARF like GTPase 13B)
- Ubb (ubiquitin B)
- Prkn (parkin RBR E3 ubiquitin protein ligase)
- Dync1h1 (dynein cytoplasmic 1 heavy chain 1)
- Pcnt (pericentrin)

Pathway: Aggrephagy
Identifier: 10187059
